# amelogenesis

Organism: Homo sapiens
Source: miEAA, miRPathDB GO Biological process mature

microRNAs (2):
hsa-miR-1180-3p, hsa-miR-9-3p
